# bathing suit ichthyosis

Organism: Homo sapiens
Source: GenCC gene-disease validity submissions

Genes (1):
- TGM1 (transglutaminase 1): supportive (autosomal recessive, Orphanet) PMID:16968736 PMID:20301593

Identifier: MONDO:0015085
